# primary ciliary dyskinesia 6

Organism: Xenopus tropicalis
Source: Alliance of Genome Resources disease annotations
Evidence codes: IEA electronic annotation

A primary ciliary dyskinesia that is characterized by partial outer dynein arm defect and has material basis in mutation in the TXNDC3 gene on the chromosome 7p14.1.

Associated genes (1):
- dnaaf8 (dynein axonemal assembly factor 8): implicated via orthology, IEA based on NME8 (Hsa)

Identifier: DOID:0110606
Synonyms: CILD6
Parent terms: is a primary ciliary dyskinesia
